Organism: Drosophila melanogaster
Source: Alliance of Genome Resources disease annotations
Evidence codes: IEA electronic annotation

Associated genes (1):
- Tmtc3 (Transmembrane O-mannosyltransferase targeting cadherins 3): implicated via orthology, IEA based on TMTC3 (Hsa)

Disease: lissencephaly 8
A lissencephaly characterized by delayed psychomotor development, intellectual disability with poor or absent speech, early-onset refractory seizures, and hypotonia that has material basis in homozygous or compound heterozygous mutation in the TMTC3 gene on chromosome 12q21.32.
Identifier: DOID:0112233
Synonyms: LIS8; TMTC3-RELATED CONDITION
Parent terms: is a lissencephaly; is a autosomal recessive disease
